# L-serine biosynthetic process

Organism: Nakaseomyces glabratus CBS 138
Source: Gene Ontology annotations
Aspect: biological process
Evidence codes: IEA electronic annotation

The chemical reactions and pathways resulting in the formation of L-serine.

Genes annotated directly (1):
- SER2 (phosphoserine phosphatase): acts upstream of or within, IEA

Identifier: GO:0006564
Synonyms: L-serine anabolism; L-serine biosynthesis; L-serine formation; L-serine synthesis
Parent terms: is a L-serine metabolic process; is a serine family amino acid biosynthetic process; is a proteinogenic amino acid biosynthetic process
